Organism: Homo sapiens
Source: GenCC gene-disease validity submissions

Genes (1):
- H4C11 (H4 clustered histone 11): limited (autosomal dominant, Ambry Genetics); moderate (autosomal dominant, G2P); moderate (autosomal dominant, PanelApp Australia) PMID:31804630 PMID:35202563

Disease: Tessadori-van Haaften neurodevelopmental syndrome 2
Identifier: MONDO:0030730
